# SOX13 (SRY-box transcription factor 13) (part 4 of 4)

Organism: Homo sapiens
Source: GTRD 20.06
Method: at least one ChIP-seq meta-cluster of the factor in the promoter, -1000 to +100 bp from the transcription start site

Bound genes, continued:
OSBPL10, LINC00114, TRIM47, AC080013.5, TCIRG1, GPSM3, SLC17A9, RNF103-CHMP3, HSF2BP, ZFHX3, AC010654.1, CDC37L1-DT, ASGR2, UQCC1, ACVR1C, ZSCAN31, TMEM116, TPK1, PKP4-AS1, SYNJ2BP, APP-DT, FN1, FAAH2, TMCO6, RBCK1,
MTERF1, INSR, IKBKG, FLT3LG, RAN, ENSG00000248740, NUDCD1, TAF2, MFF-DT, COG1, TMEM177, CD320, PPP1R12A, SCNN1A, DNAJC2, ENSG00000267084, SERPINA11, ENSG00000270243, USP2, HSD17B4, AC097381.3, DNAH11, SLC27A5, SAT2, STXBP5L,
SLC7A6, RN7SL1, BCAR3, KLHL24, NCOA5, ZFP36L1, AL157400.5, ZC3H3, ZNF101, PFKFB3, THUMPD2, MKRN1, ZNF875, B3GALT9, AC008440.3, HTATSF1, FBXO45, PITPNC1, LRRC46, TOR1AIP2, SLC51B, F2, ENSG00000247199, ONECUT1, RABEP1,
LSM2, AC073257.1, TM2D3, TCF12, ITGA2, DHRS7B, PMPCB, USP43, TEX12, CCDC116, ZNF532, NAMPT-AS1, ENSG00000225205, ENSG00000273701, RHBDF2, ENSG00000235689, ENSG00000234678, LINC02068, SEC62, ZSCAN16-AS1, LUC7L2, ENSG00000231827, CFAP57, KIF5B, LOC124909425,
BPIFB1, RNU6-2, G2E3, MDK, RNF139-DT, SLCO5A1, KLHL21, CDYL-AS1, ENSG00000213149, FZD4, AC125603.3, KRI1, SASH1, VIL1, SPATA20, COA3, PLEKHM1, BCDIN3D, ENSG00000256377, PER1, ENSG00000274430, RPS24, GUSB, LNX1, RNU6-317P,
HCFC2, PLEKHA2, CENPC, PTPRU, ENSG00000272438, PPM1H, PJA2, FAM219B, ENSG00000255198, STAB1, SMG5, ENSG00000268186, SLTM, HNF4A, METTL2B, DBR1, OXNAD1, AC069213.1, RACK1, UBA2, SLC23A2, RINT1, KCTD14, SCAANT1, ARMC9,
TMEM11, DOK6, THAP4, LOC124901405, BCAN-AS2, LYRM1, ATG14, CLECL1P, ENSG00000105889, KATNBL1, DHODH, NES, ENSG00000274922, STXBP3, SF3B3, TAF1, KRT7, ALG8, C3orf86P, FANCM, RTF2, APOC1, UBE3D, SOS1, SORL1-AS1,
R3HDML-AS1, CDKAL1, ATN1, ENSG00000244619, ATP6V1G2-DDX39B, LZTS3, CDC42, FZD2, CRAMP1, AGMO, CCDC137, ZNF605, AL355303.1, ISLR2, TNK2, MRPL49, CCN2, ENSG00000226419, DLG5, FBXO4, LINC01833, AL596325.2, RGS5, CCNDBP1, EIF3A,
CSGALNACT1, EEFSEC, TOMM20, COPS7A, DOP1B, ZSCAN5A-AS1, AC092813.1, MAP2, LINC02983, AC133919.2, ZNF367, POLR3E, SEC31A, REXO5, HECTD1, MED6, VPS45, ENSG00000267699, GDAP1L1, TMEM127, METTL22, UBA52, AP001496.2, TMBIM1, BMS1P4-AGAP5,
ITFG2, PDXDC1, ENSG00000283563, MRPS21, CSRNP3, CCL16, LINC01708, CALHM4, ZNF606-AS1, EIF2D, FBXO28, SRD5A3, SHBG, EEF1A1P23, SRI, INTS5, SMIM20, TMEM70, GAS2, CPLX2, ETHE1, MIR584, PHOSPHO2, NCK1, RNF213-AS1,
HES4, SYMPK, BIK, ZNF490, BLOC1S5-TXNDC5, CAPN3, MINDY1, ARL14EPL, TYW5, SNORD32A, DOK4, TOR1B, ENSG00000244036, HNRNPH1, SRSF10, LOC101928450, ENSG00000266913, SCARNA2, RPL29, ENSG00000279925, TCF7L2, TUBA4A, ENDOG, CEBPB-AS1, WWOX,
PSMB6, MAF, NUTF2, LOC442497, PLSCR4, LSM4, PPP2R5E, SCUBE1, ENSG00000182057, BTBD16, RN7SL382P, TMEM69, STON2, ENSG00000224277, ENSG00000105793, BANP, FAT1, ACACA, SF3B1, DNAL4, SH2D6, RPUSD3, KIAA1217, LEMD2, ENSG00000218617,
NAA15, ENSG00000231549, ENSG00000248916, GORASP2, NDUFC1, CAPNS1, GCH1, AC079414.3, MCTS1, ENSG00000261054, HADHA, CNR1, HNRNPF, KCNH6, AL132711.1, MIR5093, ZNF134, MRPS16, ENSG00000261220, SLC2A6, CSRP2, AKAP8L, HS3ST2, H4C4, AC022509.4,
WDR91, H2BC4, TSC22D4, EPHB4, LOC124904686, SLC17A6, YPEL2, ENSG00000225297, N4BP2L1, NRSN2, FAM107B, AHI1-DT, CHI3L2, MIR378G, COL18A1-AS2, SCAF11, ALDH1A2, ZKSCAN1, MANBAL, SFN, WDR82, TOP6BL, TRIM44, MIR191, AC093732.1,
MIR5197, DYNLL1, ENSG00000234690, SCP2, CCDC86, RHBDF1, DNER, LAMTOR5-AS1, PUM2, ENSG00000281010, OCRL, YBX3, SLC44A1, CFAP58, MGST2, TBCC, AC084781.2, TGIF2, ACTR1B, ENSG00000251682, RPL34P29, GBX2-AS1, WDFY2, PIM3, PEX5,
ENSG00000256028, RNA5SP477, AL353801.3, TMCC1, PRKACA, CSNK1G2, METTL18, SMAD2, FBXO16, MTDH, ENSG00000273257, EDC3, AC010336.2, HYAL4, AL355001.2, POU4F1, AL035427.1, ENSG00000236591, PIK3CA, ENSG00000146147, TMC8, PDE4A, UBE2K, AC051619.6, ITIH4,
NR0B2, ZAP70, ENSG00000224032, CYP2U1-AS1, AL138831.2, C6, LRRC75B, DNAJA2, UNC80, DLL1, AC021594.2, CHRD, STMN3, ZDHHC11, EGLN3, NUP93, ENSG00000198211, HDAC11, TIGD6, TACC2, ZNG1E, BTBD3, HSPBP1, ENSG00000205682, SOX6,
NCOA4, IREB2, ACTN1, RAB7A, LINC00479, TRUB1, EIF4G3, GTPBP1, NPRL3, ESAM-AS1, UMODL1, AC134043.2, ST6GALNAC6, GDF5, AL034349.1, SGTA, RRAGC-DT, MMP15, TACC1, ENSG00000280987, AC117394.2, AK4, UBE2Q1, VAMP4, ILK,
LONP1, EVA1A, ALDH2, RPS7, RAPGEF5, SRP14, NPY6R, OTUD3, GTF2H3, IFRD1, MIR5091, ATP6V1B2, GGT7, TRAPPC5, ERAP1, ENSG00000230530, E4F1, NUS1, C11orf98, RANBP1, ERMARD, C1orf74, BUD13, ENSG00000133961, GSTA4,
VNN3P, EIF2B1, TIGD5, TRIM69, TSPEAR-AS1, SYNE4, PIP4P2, CHFR, ATP6V0E1, PIDD1, EPS15, ENSG00000164053, PARS2, FASTK, PSMD4, ABT1, ALKBH7, SPTBN4, PARP16, UBE2R2, LINC01128, PEX12, MATR3, PSMD14-DT, DNAJB4,
HPD, STT3B, ENSG00000268643, GMCL1, ABHD14A, AP003031.1, ZIM2, TMEM72, WIPI1, ENSG00000213888, AL109976.1, KBTBD7, AC073283.2, LINC02166, VILL, MALAT1, RFESD, RPL35, HDAC7, CHMP4C, OVGP1, PEPD, URGCP, MIR153-1, ALG1L9P,
ARSF, SCG3, TMUB2, FMO6P, AL445490.1, SNORA26, RABEPK, AC015912.3, ITIH1, SAC3D1, FBRS, ENSG00000255182, ZNF317, ENSG00000250644, COL6A4P1, ENSG00000184414, SSU72-AS1, ENSG00000224579, RN7SKP193, FAM120AOS, SMG9, CIMIP6, BATF2, TTC41P, SANBR,
ENSG00000224321, AP000692.2, GGCTP1, SLC38A9, TRPM8, ARAP3, VWA8-AS1, ENSG00000251461, LDB1, RBP4, RNY3, KYNU, JADE1, MISFA, ACOT7, NIPA1, ARHGAP1, QTGAL, ZBTB12, XYLB, COL1A1, SYT14, PIGP, PPP2R1B, SLC22A4,
ZCCHC8, RALGDS, ELN, EP400P1, PANK1, FBXO38, NODAL, CARS2, FOXA2, PHLDB2, DDX27, GLUD1P2, ARL6IP6, ZNF350, MIEF1, H1-4, XTBD1, EML2, SAT1, LOC100652967, ERBIN, SNHG7, ENSG00000259474, EPHB1, MRPL45,
ITGA9-AS1, SEH1L, VPS9D1, FBXO31, CRACD, DOP1A, SOX12, MAMSTR, EMSY, ZNF775, GOLGA7, CDKN2D, TAB2, ST6GALNAC2, ZNF747, SFXN4P1, TRIB3, ENSG00000237879, ENSG00000261029, ENSG00000231840, VPS72, SPIN4, EMC1-AS1, EHD1, XPO7,
ENSG00000258881, MOV10L1, SHPRH, LINC00857, LZTFL1, TRIM23, PLEC, IQANK1, ITCH, LOC730668, AMT, SOCS3, GLRA2, LINC01775, G6PC1, AC073896.4, ENSG00000267146, BCAT2, ANAPC2, CORO1A, AC016738.1, USP10, DMD, ENSG00000242797, GIT2,
SLC13A3, ENSG00000227014, AP4B1-AS1, SGK2, TGS1, SMIM29, AL359258.2, NDUFS3, CNIH1, TMEM230, AKR1C4, SNHG19, ERLIN2, PIGB, SLC25A18, AC006504.7, ATP2B1, VPS16, MTO1, TRAPPC2L, ENSG00000260927, ENSG00000196741, CREB3, AC073046.1, ENSG00000264300,
LOC124906194, GRIFIN, ATG4B, MKNK1, DCAF17, AC026401.1, MAPT-IT1, Z93241.1, CA8, CLCF1, ANAPC15, RNU6-1106P, ENSG00000203706, ELAC1, ENSG00000273674, PALMD, WDR45, NEDD4L, ANKRD62, ENSG00000226954, SRCIN1, TRAPPC4, ORC5, AFDN, NMRAL1,
SDCBP, ENSG00000255254, SNX13, CYCS, GALK2, HSPA8, SRPRA, TMEM259, LINC02569, ENSG00000259579, ACTN1-DT, RCE1, UGT2B7, CPEB2, AC093620.1, ERAP2, NFIA-AS1, CSF3R, TRIO, EXOC6, TGDS, ENSG00000176700, ENSG00000251164, ZSCAN12, ASGR1,
ABHD13, AL160408.2, TBC1D22B, ENSG00000179362, ZNF431, AUTS2, DLEU2, MTURN, ENSG00000115239, CLASP1, STT3A, PCGF1, MAB21L4, ENSG00000224680, MIRLET7IHG, DISP3, ZFAND5, CLINT1, C1orf35, TM9SF2, TAB3, ZC3HAV1, MIR759, GJB1, LOC105372480,
LOC105370047, HNF1A, UBQLN4, SRSF2, ART4, CPB2-AS1, WASH2P, NABP1, SHISA5, ZNF670, CXXC1, KANSL3, ATP23, FGA, MAP3K9, AFG2A, ABCA3, NDUFA12, CCDC154, QNG1, PELATON, ENSG00000231703, LYNX1, CCDC71, GNL3,
CCDC13-AS1, FBLN1, ENSG00000254233, AC093911.1, PMS2, MIR7-3, DHDDS, NPHP1, CDC25B, AC097641.2, ZFP37, AKAP17A, AKAP8, PTPN23-DT, CYP17A1, TVP23B, NOP9, L3MBTL4, RN7SL356P, IRGQ, AL353747.2, KRCC1, GACAT2, FMNL1, CFL2,
PRXL2A, ZNF721, EIF3B, ZNF668, SPACA9, PTPN23, COQ9, EBAG9, BTNL12P, MIR549A, MPP1, SYCP2, GLIPR1L1, ENSG00000228750, SNORD27, CCDC68, TMC7, STRN, ENSG00000250629, BORCS7, AC026401.2, LINC02410, PSMD12, DHX16, NGEF,
FRAT1, COQ5, MAP3K13, AHCYL2, PCSK9, BBX, POLR2H, SOX9-AS1, ALG3, PKD1L3, RFFL, TBC1D14, RNU6-7, RND2, RNU6-1154P, FGFR2, ZBED5-AS1, SLC10A7, EGR3, ENY2, CHPT1, SBNO1-AS1, ABTB3, CD72, GSDMC,
STK17A, SNHG17, TMEM183A, DEMA1, VPS18, ENSG00000169084, KAT7, MACROD1, TTC27, BTBD1, LOC124902752, NR2F1, SLC6A1-AS1, LOC105370777, CRYBG1, NR4A1, ENSG00000260735, LAMTOR5, APOLD1, SCAND1, HSP90AB1, AL592402.1, MTMR11, PTEN, ENSG00000280152,
SP6, AL121761.1, RING1, AL034428.1, IFITM2, ENSG00000279454, MOBP, PRH2, ENSG00000244382, POLR3B, ENSG00000144455, SPIN2B, TUBGCP3, ENSG00000227482, SEPTIN7-DT, GRB7, AC022784.3, AP3S2, TM4SF1-AS1, CYP26B1, SLC2A14, ASL, MPPE1, RNA5SP21, LINC01909,
LOC124900322, AC002310.4, ENSG00000250678, SNORD54, ARHGAP45, AC009065.7, ZFYVE16, TMEM169, SPECC1-DT, U2SURP-AS1, BABAM1, COPB2, AC092119.2, MIR3181, MRAS, MAN2A1, CLSTN1, NEUROD4, RNA5SP283, HILPDA, FOSL1, CLDND2, AC245014.1, ATP1B3, AC092687.1,
EWSAT1, SYN3, SNAP23, BCL10, RER1, SLC35D4, TAFA4, SMG8, LTB4R2, ACLY, RB1-DT, FLJ38576, FRMD3, CHMP6, IL17RC, ENSG00000283245, PHKG2, LRRC28, MYDGF, SNORD43, CYB5R3, TREML1, AC063962.1, KAT2B, MIMT1,
FEZF1-AS1, C16orf46, PPL, AKAP2, RPL27, ZC3H7B, SIRPA, SNX7, AC079447.1, TGFBI, ZNF512B, APPBP2, ENSG00000267653, FCRLA, RPL28, AC005332.4, NCDN, AVIL, MIB1, CYP1A1, FASTKD2, ENSG00000261348, ENSG00000255992, ENSG00000215838, DCP1A,
OAF, OGDHL, TVP23C-CDRT4, ENSG00000266304, SEC24A, ENSG00000270299, BARHL1, SLC35E2B, ATP6V0CP3, LOC124905134, SMAD6, DUSP1, GPR160, UNC5B, NDUFB10, KPNB1, KPNA7, MACO1, TXNDC9, ENSG00000251026, GAS7, NBR1, RN7SL653P, RNU4ATAC, FAM86B1,
TNFRSF10B, ABCB10, GEMIN4, PLAAT5, PPARGC1B, CHD6, ATP1A1, FAM21EP, HINT3, WTIP, AL031432.3, FUT8, ENSG00000279126, AC010504.1, LDLR, PDF, VASH2, PRAP1, AC005342.1, PARG, ENSG00000188002, RPL23AP8, SNX31, G3BP2, AL008718.2,
LOC124900476, DNMT1, RAMP1, FOXO4, PSME2P3, MOV10, HMMR, RNU6-369P, RUSF1, YPEL5, CREBRF, SMG1, RPL10A, MCM3AP-AS1, ARF6, PTK7, TMEM41A, MOGAT1, AL161938.1, LINC02971, PCNX1, SORL1, MIR4456, NSMCE1, AKAP11,
FOXN3, TTI2, CFB, RPL23AP7, AC087239.1, HNRNPU, BICDL1, ASAP2, ENSG00000227790, SUSD2, MRPL24, MAP1LC3B, ENSG00000240216, ENSG00000204060, AP005203.1, ENSG00000257155, TMX4, SLC48A1, CFAP90, HEATR5A-DT, SMARCC1, THNSL1, ENTPD5, HHATL, PKP4,
ENSG00000236816, DTNA, RN7SKP192, PDK1, OSER1, LINC02015, QTRT1, CHEK1, ENSG00000272931, NUP133, DHX33, CCZ1, CRYZL2P-SEC16B, ENSG00000258404, CDRT15P3, CKS1B, ID2, GRM1, RBISP4, UIMC1, ENSG00000246250, AC055717.2, ZCCHC12, GIT1, ENSG00000236053,
ARHGAP26, ENSG00000271855, AP4E1, SPATS2L, CCDC159, CCT7P2, BTK, COPS7B, LINC02987, TFIP11-DT, TMEM186, ENSG00000215878, AC078962.3, AC022784.6, CDC42EP4, RPL17, ZNF557, GLB1L2, HSD17B2, PPP1R12A-AS1, PRR5, ENSG00000250362, WSB2, HHIP, LOC124900291,
NT5DC2, TMPPE, MTHFD2, PLCD3, STX16-NPEPL1, ACSM2B, ACADVL, RNU6-745P, NUP35, DCUN1D4, AP001160.3, AL139099.4, CRB1, PCNX3, APOL6, CDKL1, BFAR, EFTUD2, SYT7, KCNQ2, CBLL1, ENSG00000120709, ENSG00000217094, GCFC2, ENSG00000279268,
PPP1R3D, MATK, FBXO11, GATAD1, SLC8A2, ADGRB3, IBA57-DT, ENSG00000283528, SRP14-DT, PURPL, SVIL, KLHDC2, ARRDC1, IL23A, GUF1, MRM2, GLIS2-AS1, GPR158, GLB1L3, CMBL, RCC2, AC012615.1, TBC1D5, SLC12A4, NUCB2,
AAR2, AC084871.1, VEGFA, SPATA1, TBC1D16, MATCAP2, FTCD, ROBO1, HNRNPLL, FAM86HP, IFT74-AS1, NUCLEOLIN, DPP3, MAPK1IP1L, TRIM41, MAIP1, ENSG00000255104, USP40, ACP2, BCLAF1, RTN4, NHLRC1, SYNJ1, CSNK1E, CCDC77,
ENSG00000245904, ENSG00000206828, RRN3, RNA5SP456, GET1, STARD4, DCTN6-DT, RNU6-653P, SETD5, RNU7-183P, NCOA7, DBP, PTPRN, CCDC88A, CATSPERB, RFC5, PNCK, LONRF3, TMEM170A, ENSG00000276141, TMEM198, TBX3, NAT8, ALKBH3, AC138932.5,
SPHK1, GUK1, Z93930.3, IFNGR1, SERTAD2, HMGN1, STX8, ENSG00000280367, EXOC5, SLC39A6, ELOVL6, ENSG00000279901, CREB3L1, NUDT3, PRPF40A, AC091053.2, OR2F1, IER3IP1, RPL7, ACVR2B-AS1, DNAH14, FBXL19, USP30, PLCXD1, ENSG00000228933,
ENSG00000233246, CDK17, PIK3IP1, ENSG00000248821, ARID1A, PRPF18, RERE, TTYH1, P4HB, CCDC102B, PCK2, LRG1, VAPA, PCDHB13, SUGT1-DT, ENSG00000265257, DPH6-DT, AC092807.3, WDR18, EEF1A1P45, CEP104, SEC61G-DT, WNK4, TPH2, FOXRED2,
SLC25A51, ACP5, B3GAT3, GEMIN7, SFXN3, SEMA4B, ENSG00000231304, ZC3H4, STK11IP, LPIN1, PSEN1, NUB1, DAGLA, DRC2, RHOB, FAM114A2, STPG1, ENSG00000249540, HEXD, AAK1, CCDC6, SERPINB9, DENND5B-AS1, AC009269.5, PCM1,
KCNC1, THOP1, FKTN-AS1, LINC01132, ZSCAN16, ZNF664, ENSG00000234036, C1orf105, MIR5008, RPS23P5, SNAPC3, AL359880.1, ENSG00000258887, SAFB2, COASY, BECN1, ENSG00000214559, MUC7, CHIC2, ENSG00000253234, SFI1, PCSK1, OTUD7B, NR6A1, SRRM3,
ENSG00000279491, YIF1B, EHBP1, ZNF91, MAPKAP1, MYOM1, SPATA7, TLE6, AJUBA, C7orf25, ENSG00000261574, CASKIN2, MIR3976HG, PIM1, PIK3C2B, TRADD, LGI4, P2RX7, TM4SF1, CARNMT1, KDM4C, ENSG00000255508, HBS1L, ATP5F1B, ENSG00000232874,
TSG101, SPMIP4, RPL5, LINC01101, CCNJ, MORN1, EIF4E2, USP4, DTD1, LPCAT3, PPP1CC, GUSBP5, SPRED1, AKR1B10, QSOX1, PKD1L1, AGAP3, SLC7A9, AC008438.2, GAPDH, MAST1, CHODL, PLEKHA4, DNMT3A, RNA5S11,
AL358613.2, NADK2, ARL4D, CEP43, DNAJC25-GNG10, ALDOA, NUDT9, LOC388282, PDXP, POTEF, MPRIP, TMEM255A, CYP19A1, NSRP1, RNU6-693P, TAF9B, YAP1, CCDC126, AC074327.1, ZFP90, LIM2, NQO2-AS1, AC128709.3, USP39, ETS2,
AC127024.2, AC027801.1, PRDX2, ZFAND3-DT, DIABLO, TTBK2, LOC124904048, KIAA1671, RRP7A, RAI14, C5orf34, ANKRD46, UNC93B1, PGGT1B, MIR4470, AC009570.1, POU2AF1, PCBP2, C2, SGCE, RC3H2, ABHD14A-ACY1, SNORA16A, ACSM1, RBX1,
ENSG00000203441, SRSF11, ANKRD37, RP9, MIR618, ZNF182, FAF1, ENSG00000272916, AC073389.1, TMTC2, PDE6D, TMEM140, PGS1, ZC4H2, ENSG00000256632, HELZ, H2BC8, ST18, FERMT3, ENSG00000275437, ZFP69B, ENSG00000279879, TRIM67, PUF60, ENSG00000228323,
APOA2, ENSG00000248275, PABIR2, ZNF689, TRPV3, ENSG00000283619, SRSF8, SNHG31, TICAM1, LOC102723834, NINJ1, AP001625.2, ENSG00000260774, PSPH, MTERF3, PGAM5, PTPRN2, DHRS13, PTPRK, FXYD6, ALKBH1, SLC49A4, AKAP3, ZNF271P, AC242426.3,
CMC2, EYS, ADK, NARS1, PPM1G, HRCT1, PDIA3, GSTO1, SPPL2A, MIR4510, RNASE4, GLRA1, LRP3, RETREG2, NDUFAF1, LOC105370103, ENSG00000230866, MACF1, HAUS2, DIPK1A, TBX10, HIP1, LINC01844, GABBR2, PPIL3,
STAU2-AS1, NUDC, CCNK, DEPDC7, ENSG00000250282, NPDC1, ENSG00000233396, MVB12B, AC078802.1, TM4SF18, GUSBP1, ORMDL3, AL390294.1, PTRH2, CREM, ZNF394, SNX19, TUFT1, PARD6A, TPCN1, TMED7-TICAM2, AC005823.2, POGLUT2, FANCA, TINAGL1,
NR1D1, MDM2, OLMALINC, AC034232.2, EPCAM, CFLAR, METAP1, RPL37A-DT, ENSG00000229947, ENSG00000262879, PHLDB1, NNT, SEPTIN7P13, RIPOR1, DOCK6, XPC, SSR4P1, ITFG2-AS1, LACTB, CATSPERG, TNS2, ZNF252P, ENSG00000235084, C9orf163, DDIT4,
IMPA1, RNU1-1, COPS2, PIGG, MAL2, SMOC1, CAST, MICU1, RFC2, SDHAP4, RPL31P24, TMEM201, RSF1, NDUFV1-DT, TTC21A, CTNNB1, CCDC9B, SERPINE1, RNASE2, NIBAN1, PPP2R3C, LOC105377261, CLIP4, VCF1, TMEM43,
KCTD21-AS1, MIR22HG, ZNF282, CEP76, SMIM10L1, DENR, SSR2, AIDA, NUDT8, AL161729.1, CDK12, WDR81, TBC1D9-AS1, SPSB3, ZNRF3-AS1, SYNCRIP, AC012409.1, CRYZL1, SAXO4, ARL4A, AIMP1, SULF2, DAB2IP, TAS2R19, AC015813.1,
HOXC6, ENSG00000263293, TMEM212, AL357552.2, ENSG00000270316, ZFPL1, CENPH, ENSG00000233038, CNTNAP5, PIGK, AC087521.3, ZNF799, CPSF1, HOXB5, ATIC, RNA5SP237, PLXNB3, AC087518.1, PGBD4, SPOP, AC012313.9, SLC5A3, SINHCAF, AGPAT3, PSMD14,
TRIM27, BPNT1, TNFAIP2, UBE2L3, KARS1, GNB2, ENSG00000279939, KCNAB2, EPOR, CDKL5, SYNJ2, AL121970.1, TRIM24, MIMS1, EFNA1, AAAS, NUP214, FBXO43, PIK3R3, SNORD121B, AKR1C3, KIF11, AP005120.1, ZNF449, PINX1,
UNKL, AF111169.2, RDH12, NAGPA-AS1, FBXO17, CISD1, ZCRB1, PKM, TUT7, ZKSCAN3, GARIN2, NACA, ACKR2, ENSG00000224086, AC098934.4, LOC100130587, ENSG00000260219, LIPT1, GOT2, AC005229.4, TUBAP13, ELAPOR1, TTC38, ZNF563, SIRT1,
PDIA4, FRMD6, SPTB, TMEM82, LOC105369728, ZBTB44-DT, ENSG00000249069, RN7SK, CWC15, ZC3H13, SDF4, UQCRC1, AANAT, SLC22A31, ENSG00000229666, GPX3, SPRED2, TPM3, TRIM74, RN7SL556P, RPS9, KICS2, MT2A, SOWAHC, HSP90B1,
ZNF551, FAM237A, PDZD9, PGBD5, UBE2N, ZNF765, AZI2, AP4M1, RPL19, PSMG4, AC022007.1, ENSG00000272888, RPL32, STK25, SLC30A6, AC009097.4, PARP2, LIG1, NDRG2, SIAE, LOC105369167, COL9A3, USP9X, CLVS1, TRMU,
TFF3, GALNT4, TRAK1, ADAM22, ORM1, RRBP1, JUP, NSA2, TLN2, TYMP, HNF4G, NKAPP1, NLN, RNU6-1327P, PNPLA8, PUM1, LINC02532, ENSG00000181135, FLNB-AS1, SERPINA6, ENSG00000159239, ENSG00000204055, POLE4, LINC01275, PTDSS1,
SNORD60, ALG11, ZNF84-DT, AHCYL1, CXXC5, NPL, NHERF2, TMEM182, FAHD1, DTWD1, ISOC2, MVP, SMIM15, ENSG00000267750, MIR101-2, HNRNPA2B1, ZNF528, LAMC3, INPP1, PLK3, ARVCF, TFDP2, TMEM114, ENSG00000253428, SNORD15A,
OPN3, RNF130, MIR6853, COA7, NDUFA11, SLC2A7, LOC105372710, COX17, ADH6, LINC01979, MINCR, MTHFD2L, CHP1, MIR4437, HID1, COG3, ING1, ZC3H12D, DUSP6, ZNF761, FRG1CP, SPATA41, AL008733.1, CITED2, EIF4A1,
ZNF670-ZNF695, PTMS, MBLAC1, RNU6-957P, ENSG00000166848, SLC41A3, RNF208, RERGL, JUN, AL121820.2, ACTG1, ENSG00000259687, ZNF696, MGRN1, C2orf72, ENSG00000223716, IGF2, CAMSAP2, DDX59, LINC02454, AQP7, AHI1, FRS3, BAZ1B, CAPN10,
LOC124901355, ADRA1A, MAK16, PLPP6, RFX2, HOXA9, ENSG00000255921, CCN5, POLE, APOM, HSPA9, SLC38A5, DANCR, ENSG00000259799, AC007993.2, MRPL54, STEAP2-AS1, ZNF792, BUD31, SLC39A7, TOB1, TMEM51, AC025465.1, WDR25, MTOR,
ABRAXAS2, RMDN3, HOXA1, ELK4, BFSP1, NR2F6, ZNF606, OAZ2, ODAD4, HNF1A-AS1, MRPS27, SLC35A5, MLLT3, INTU, NFKB2, AC093424.1, INTS14, ARSD, OSGEPL1, SAT1-DT, CCT8, ENSG00000226242, IGF2BP1, NFKBIZ, SNRNP35,
DCUN1D5, RAB30, ETNK1, ENSG00000260285, AP003128.1, RPS10, TJP3, ENSG00000261553, PHF12, RN7SL346P, PAFAH2, PFKFB3-AS1, GID4, NAPB, RRAS, AC068580.1, LINC03100, PRRC1, ALOX12P2, SLC11A2, ZFTA, FAM185A, XRCC5, C2orf76, CSPP1,
EXD2, SNORD12C, FGD5-AS1, ANGEL1, AIMP2, TLR1, CYBA, TRIM13, LINC02131, MIR4729, LRRC8D, ENSG00000256206, ATXN1L, SLX4, TVP23C, ZFX, AL357314.1, AL031848.1, STOM, TOX3, PLEKHG3, ZBTB35, ENSG00000237980, IPO9, LOC124902815,
LSM14B, PAH, TBCK, AC126755.3, POLR2M, RCBTB2, PSMB7, RNU6-237P, RNASE11, CENPW, RNVU1-3, SP110, KLK13, IFT70A, TMEM203, ZNF280A, NUP50-DT, GUCY1A2, MRPL16, CAPRIN2, ZC3H11D, CSKMT, LURAP1L, TMEM101, SDF2,
GNS, MAD2L1BP, GNPDA2, CD63-AS1, ZNF599, ZFR2, AC010761.5, JAK1, AFG1L, CHRNB4, ARHGAP11A, BET1, CALD1, CCSAP, ENSG00000219702, ENSG00000258311, LMBRD1, ENSG00000266501, ARL17A, LINC03009, MIR1538, CLASP2, SSR3, HARS1, ENSG00000234927,
ATP13A2, KIF20B, UBB, NDRG1, TECPR2, STUM, ENSG00000271399, SF3A3, SPNS1, RPL23AP18, FAM43A, ENSG00000216523, RPL23AP82, RNF138, DIXDC1, ZNF280D, RHOJ, DLGAP1-AS5, AGO1, FHDC1, LINC01902, AC106028.2, TMEM87B, PEG3, MICAL2,
HMGA2, ENSG00000225806, ELL, GTPBP3, ZNF71, TOM1L2, GMPPA, TERF2, ITPRIPL1, AC131254.2, CAPN7, TAT-AS1, RNY1, ZNF460-AS1, PLA2G4D, IFT122, PLA2G2E, ARHGEF17, MAVS, NQO2, EXOSC8P1, LGALS3BP, LRRC9, SNRNP48, SEC31B,
ADAMTS7P4, PRUNE1, SULT1C2, FAM241B, AGA, ENSG00000233098, TENT5B, EHD2, ENSG00000150526, ENSG00000258658, CLASRP, LCK, ESRP2, DNAJA2-DT, HIPK1-AS1, AL583722.2, LINC00921, PCNA, ETV5, PTPA, UNC13A, RAB27A, AL365356.4, ZBTB44, BCORL1,
MRTFB, MIR6821, WDR24, RAB21, RRP36, MIR4695, EXOSC6, ADGRA3, PWWP3A, SLC24A1, ENSG00000236519, OTOP2, RPH3AL, ENSG00000225173, MTNAP1, ENSG00000281873, ENSG00000167774, GNAI3, AC254629.1, NCOR1, ENSG00000248121, ZNF770, SOWAHD, LINC01549, ENSG00000279368,
PIMREG, CD22, LOC124902769, RIOK3, RPS28, SLC35F2, ENSG00000213204, NEIL2, AC068888.2, PCDH9, MRPL21, EXOC3L2, CD55, HEXIM2, CYB5R4, RN7SL774P, ELF2, ENSG00000229068, RB1, SRP72P1, HDGF, ADA, ENSG00000274874, CUL7, MRC2,
CCDC59, TOP3B, ENSG00000206120, SLC38A4-AS1, RESF1, MIA3, ZNF74, CFAP52, ZFAND2B, SPACA5, SSBP3, KMT2C, AC007637.1, PPP1R3C, ACBD4, KIF16B, BTN3A2, ENSG00000258101, PIGZ, RBP1, EPS8L2, MLYCD, ENSG00000227634, CPOX, CNOT9,
LOC100422188, NFIL3, GINS1, PTP4A1, GGH, DLG4, PDE8A, ANKRD1, ZCCHC2, POT1, CTU1, ATF1, ENSG00000244513, KANK2, AGFG2, FAM227B, AC123595.2, ETV4, AC087286.1, ENSG00000223768, CDCA8, ENSG00000214999, AARS2, KCTD9, SOWAHB,
MEP1A, GPHN, CDKL3, LRIG3, RUMY1, UBE2G1, STMP1, MIR4505, CINP, HMGXB3, ADD3, ENSG00000172014, LTAP1, P2RX6, ENSG00000276386, ENSG00000237027, MRM1, SCNN1G, KIF1C, MGC12916, SCG2, TMEM51-AS1, RNVU1-15, SNORD25, AL355803.1,
ZFP36, GANC, ZNF391, ENSG00000251131, IL6ST-DT, RACGAP1, SLC2A11, LINC01273, NOMO1, RMI2, ZBTB41, KDM6A, UNKL-AS1, AC093627.3, CDV3, COMMD9, CLP1, FAM157A, AC012511.1, RNU7-70P, AC009093.4, MIR320A, BAZ2A, SMARCAD1-DT, PURB,
IMPDH2, MRPS10, HNRNPK, RPS8, FNIP1, RPS6KA1, AC092468.1, RN7SL444P, SKOR1-AS1, WASHC5, ENSG00000261514, RFX3, ANAPC5, MORN2, GALNT18, GPHRB, C8G, CHCHD7, DDC, DRD3, NECTIN2, SEC23A-AS1, SLC16A1, ZFR, ENSG00000259171,
NIBAN2, WDFY1, RASSF7, CCL3-AS1, SCRT1, ENSG00000266575, LINC01359, SPAST, MIR375, NUDT15, JMJD1C, AK5, ETV3, TEX261, FDXR, ADPRM, CAPN10-DT, SDHAF1, GIHCG, TIGD2, METTL9, LINC00929, JUNB, CDK5R1, B4GALNT1,
TBX15, FBXW8, ZNF439, ENSG00000279446, PIP4P1, ABR, ISG15, UBE2V2, HEXA-AS1, MYO15B, PKD1P6, PNPO, ACTL6A, VPS51, CLTA, ENSG00000267385, SLC23A1, ENSG00000283352, CTSC, DDAH2, STKLD1, RNU6-433P, PHF3, ENSG00000275981, SMAD3-AS1
